# PHRF1

Organism: Homo sapiens
Source: miEAA, miRTarBase mature

microRNAs (4):
hsa-miR-1229-3p hsa-miR-193b-3p hsa-miR-222-3p hsa-miR-92b-3p
